Disease: Chediak-Higashi syndrome
Species: Mus musculus
Database: Rat Genome Database disease ontology annotations
Description: A syndrome characterized by oculocutaneous albinism, immune deficiency, coagulation deficiency and neuropathy and that has material basis in homozygous or compound heterozygous mutation in the lysosomal trafficking regulator gene (LYST) on chromosome 1q42.
Identifier: DOID:2935
Synonyms: Chediak - Steinbrinck anomaly; Chediak-Steinbrinck-Higashi syndrome; CHS; Chédiak-Higashi syndrome; neutropenia and hyperlymphocytosis with large granular lymphocytes; oculocutaneous albinism with leukocyte defect
Parent terms: is a autosomal recessive disease; is a phagocyte bactericidal dysfunction; is a Syndromic Oculocutaneous Albinism; is a Hereditary Autoinflammatory Diseases
Evidence codes: IAGP association of genotype and phenotype; ISO sequence orthology

Genes annotated directly (30):
- Ap3b1 (adaptor-related protein complex 3, beta 1 subunit): ISO from ClinVar PMID:24033266
- Card14 (caspase recruitment domain family, member 14): ISO from ClinVar PMID:17576681; ISO from ClinVar PMID:22521419; ISO from ClinVar PMID:24033266
- Cd27 (CD27 antigen): ISO from ClinVar PMID:25741868
- Elane (elastase, neutrophil expressed): ISO from ClinVar PMID:10581030; ISO from ClinVar PMID:25741868
- Hmgcr (3-hydroxy-3-methylglutaryl-Coenzyme A reductase): ISO from ClinVar PMID:25741868
- Il1rn (interleukin 1 receptor antagonist): ISO from ClinVar PMID:16519819
- Il36rn (interleukin 36 receptor antagonist): ISO from ClinVar PMID:17576681
- Itk (IL2 inducible T cell kinase): ISO from ClinVar PMID:17576681; ISO from ClinVar PMID:22289921
- Lpin2 (lipin 2): ISO from ClinVar PMID:10969284
- Lyst (lysosomal trafficking regulator): IAGP from MouseDO; ISO from CTD; ISO from OMIM; 1 more
- Mefv (Mediterranean fever): ISO from ClinVar PMID:10024914; ISO from ClinVar PMID:10090880; ISO from ClinVar PMID:28386255; 3 more
- Mvk (mevalonate kinase): ISO from ClinVar PMID:10369261
- Nlrc4 (NLR family, CARD domain containing 4): ISO from ClinVar PMID:24033266; ISO from ClinVar PMID:25741868
- Nlrp12 (NLR family, pyrin domain containing 12): ISO from ClinVar PMID:16199547; ISO from ClinVar PMID:24033266
- Nlrp3 (NLR family, pyrin domain containing 3): ISO from ClinVar PMID:11687797; ISO from ClinVar PMID:11992256
- Nod2 (nucleotide-binding oligomerization domain containing 2): ISO from ClinVar PMID:11385576; ISO from ClinVar PMID:11875755
- Prf1 (perforin 1 (pore forming protein)): ISO from ClinVar PMID:10583959; ISO from ClinVar PMID:12060139
- Psmb8 (proteasome (prosome, macropain) subunit, beta type 8 (large multifunctional peptidase 7)): ISO from ClinVar PMID:24033266
- Pstpip1 (proline-serine-threonine phosphatase-interacting protein 1): ISO from ClinVar PMID:25741868
- Rab27a (RAB27A, member RAS oncogene family): ISO from ClinVar PMID:10835631
- Sgsh (N-sulfoglucosamine sulfohydrolase (sulfamidase)): ISO from ClinVar PMID:22521419
- Sh2d1a (SH2 domain containing 1A): ISO from ClinVar PMID:11049992
- Slc7a7 (solute carrier family 7 (cationic amino acid transporter, y+ system), member 7): ISO from ClinVar PMID:10631139; ISO from ClinVar PMID:25741868
- Smchd1 (SMC hinge domain containing 1): ISO from ClinVar PMID:25741868
- Sting1 (stimulator of interferon response cGAMP interactor 1): ISO from ClinVar PMID:17576681; ISO from ClinVar PMID:25741868
- Stx11 (syntaxin 11): ISO from ClinVar PMID:24524345
- Stxbp2 (syntaxin binding protein 2): ISO from ClinVar PMID:19804848; ISO from ClinVar PMID:20798128
- Tnfrsf1a (tumor necrosis factor receptor superfamily, member 1a): ISO from ClinVar PMID:10199409; ISO from ClinVar PMID:11443543
- Unc13d (unc-13 homolog D): ISO from ClinVar PMID:10459864
- Xiap (X-linked inhibitor of apoptosis): ISO from ClinVar PMID:25741868
